Organism: Rattus norvegicus
Source: Alliance of Genome Resources disease annotations
Evidence codes: IEA electronic annotation

Associated genes (1):
- Tnfrsf4 (TNF receptor superfamily member 4): implicated via orthology, IEA based on TNFRSF4 (Hsa)

Disease: immunodeficiency 16
A combined T cell and B cell immunodeficiency characterized by classic Kaposi sarcoma of childhood, poor T-cell recall immune responses, and decrease in the proportion of circulating memory B cells that has material basis in homozygous or compound heterozygous mutation in the TNFRSF4 gene on chromosome 1p36.33.
Identifier: DOID:0111935
Synonyms: combined immunodeficiency due to OX40 deficiency; combined immunodeficiency with childhood-onset Kaposi sarcoma; combined immunodeficiency with impaired immunity to HHV-8; combined immunodeficiency with impaired immunity to human herpes virus 8; IMD16; OX40 deficiency
Parent terms: is a autosomal recessive disease; is a combined T cell and B cell immunodeficiency
